PMC4443431-main.nxml--DUB ZUP1
Homo sapiens, Enrichr library Rummagene transcription factors

Study: PMC4443431
Set type: gene sets mined from supplementary tables of open-access papers
Resource: https://rummagene.com/

Genes (12):
CYLD, OTUB1, STAMBP, STAMBPL1, TNFAIP3, UCHL5, USP11, USP15, USP18, USP4, USP41P, USP9X
